# GO0016328 lateral plasma membrane

Organism: Rattus norvegicus
Source: miEAA, miRWalk GO mature

microRNAs (6):
rno-miR-1-3p, rno-miR-16-5p, rno-miR-322-5p, rno-miR-214-3p, rno-miR-195-5p, rno-miR-15b-5p
